autosomal recessive intellectual developmental disorder 70
Danio rerio, Alliance of Genome Resources disease annotations

An autosomal recessive intellectual developmental disorder that is characterized primarily by impaired intellectual developmen and that has material basis in homozygous mutation in the RSRC1 gene on chromosome 3q25.

Identifier: DOID:0081231
Synonyms: Mental Retardation, Autosomal Recessive 70; MRT70; RSRC1-related disorder
Parent terms: is a autosomal recessive intellectual developmental disorder
Evidence codes: IEA electronic annotation

Associated genes (1):
- rsrc1 (arginine/serine-rich coiled-coil 1): implicated via orthology, IEA based on RSRC1 (Hsa)
